# Head and neck squamous cell carcinoma

Organism: Homo sapiens
Source: Harmonizome dataset WikiPathways Pathways 2024
Set type: pathway
Association: protein-pathway associations from curated pathways
Measurement: association by literature curation

A squamous cell carcinoma that arises from any of the following anatomic sites: lip and oral cavity, nasal cavity, paranasal sinuses, pharynx, larynx, and salivary glands.. A carcinoma of any tissue within the head and neck region. (Experimental Factor Ontology, EFO_0000181)

Genes (73):
- TSC1 (TSC complex subunit 1)
- TRAF3 (TNF receptor associated factor 3)
- RPS6KB2 (ribosomal protein S6 kinase B2)
- RPS6 (ribosomal protein S6)
- ERBB2 (erb-b2 receptor tyrosine kinase 2)
- CUL3 (cullin 3)
- IGF1R (insulin like growth factor 1 receptor)
- MTOR (mechanistic target of rapamycin kinase)
- BIRC2 (baculoviral IAP repeat containing 2)
- PRKAA2 (protein kinase AMP-activated catalytic subunit alpha 2)
- CCND1 (cyclin D1)
- CDKN1A (cyclin dependent kinase inhibitor 1A)
- STK11 (serine/threonine kinase 11)
- NFKB2 (nuclear factor kappa B subunit 2)
- MLST8 (MTOR associated protein MLST8)
- PIK3CG (phosphatidylinositol-4,5-bisphosphate 3-kinase catalytic subunit gamma)
- EIF4E (eukaryotic translation initiation factor 4E)
- CDK4 (cyclin dependent kinase 4)
- CASP8 (caspase 8)
- NUMB (NUMB endocytic adaptor protein)
- MAML1 (mastermind like transcriptional coactivator 1)
- KEAP1 (kelch like ECH associated protein 1)
- FADD (Fas associated via death domain)
- REL (REL proto-oncogene, NF-kB subunit)
- DDIT4 (DNA damage inducible transcript 4)
- PTEN (phosphatase and tensin homolog)
- RICTOR (RPTOR independent companion of MTOR complex 2)
- MAPKAP1 (MAPK associated protein 1)
- NFE2L2 (NFE2 like bZIP transcription factor 2)
- TGFBR2 (transforming growth factor beta receptor 2)
- TP53 (tumor protein p53)
- EIF4EBP1 (eukaryotic translation initiation factor 4E binding protein 1)
- TERT (telomerase reverse transcriptase)
- PDPK1 (3-phosphoinositide dependent protein kinase 1)
- VEGFA (vascular endothelial growth factor A)
- NOTCH1 (notch receptor 1)
- PRKAA1 (protein kinase AMP-activated catalytic subunit alpha 1)
- RHEB (Ras homolog, mTORC1 binding)
- NRAS (NRAS proto-oncogene, GTPase)
- AKT3 (AKT serine/threonine kinase 3)
- FAT1 (FAT atypical cadherin 1)
- RELA (RELA proto-oncogene, NF-kB subunit)
- AJUBA (ajuba LIM protein)
- FKBP1A (FKBP prolyl isomerase 1A)
- RB1 (RB transcriptional corepressor 1)
- SESN1 (sestrin 1)
- SMAD4 (SMAD family member 4)
- KRAS (KRas proto-oncogene, GTPase)
- FGFR2 (fibroblast growth factor receptor 2)
- RPTOR (regulatory associated protein of MTOR complex 1)
- PIK3R2 (phosphoinositide-3-kinase regulatory subunit 2)
- PIK3CA (phosphatidylinositol-4,5-bisphosphate 3-kinase catalytic subunit alpha)
- SESN2 (sestrin 2)
- IRF6 (interferon regulatory factor 6)
- FGFR3 (fibroblast growth factor receptor 3)
- PIK3CB (phosphatidylinositol-4,5-bisphosphate 3-kinase catalytic subunit beta)
- EGFR (epidermal growth factor receptor)
- PIK3R5 (phosphoinositide-3-kinase regulatory subunit 5)
- FGFR1 (fibroblast growth factor receptor 1)
- AKT1 (AKT serine/threonine kinase 1)
- PIK3R1 (phosphoinositide-3-kinase regulatory subunit 1)
- AKT2 (AKT serine/threonine kinase 2)
- E2F1 (E2F transcription factor 1)
- NOTCH2 (notch receptor 2)
- CTNNB1 (catenin beta 1)
- CDKN2A (cyclin dependent kinase inhibitor 2A)
- TSC2 (TSC complex subunit 2)
- CSMD3 (CUB and Sushi multiple domains 3)
- GAB1 (GRB2 associated binding protein 1)
- TP63 (tumor protein p63)
- CDK6 (cyclin dependent kinase 6)
- HRAS (HRas proto-oncogene, GTPase)
- NFKB1 (nuclear factor kappa B subunit 1)

Link: https://www.wikipathways.org/pathways/WP4674.html
